PRSS3 (Homo sapiens): relations recorded in curated interaction databases

PRSS3 interacts with ADGRG2 (HPRD) [PMID 15174051]; ADRA1B (HPRD) [PMID 15174051]; AGA (HPRD) [PMID 15174051]; AGR2 (BioGRID) [PMID 30575818]; AHSG (HPRD) [PMID 15174051]; ALB (IntAct/BioGRID/HPRD) [PMID 15174051]; AMPD3 (HPRD) [PMID 15174051]; AP1M1 (HPRD) [PMID 15174051]; AP4E1 (HPRD) [PMID 15174051]; APOA1 (HPRD) [PMID 15174051]; APOA2 (HPRD) [PMID 15174051]; APOA4 (HPRD) [PMID 15174051]; APOC1 (HPRD) [PMID 15174051]; APOC2 (HPRD) [PMID 15174051]; APOC3 (HPRD) [PMID 15174051]; APOE (HPRD) [PMID 15174051]; APP (HPRD) [PMID 11827488]; ATM (HPRD) [PMID 15174051]; BBC3 (HPRD) [PMID 15174051]; C3orf62 (IntAct) [PMID 35016035]; CABLES1 (HPRD) [PMID 15174051]; CAMTA1 (HPRD) [PMID 15174051]; CASP14 (IntAct) [PMID 24872419]; CDC45 (HPRD) [PMID 15174051]; CDCP1 (HPRD) [PMID 15174051].
PRSS3 interacts with CEP44 (HPRD) [PMID 15174051]; CFB (HPRD) [PMID 15174051]; CFD (HPRD) [PMID 15174051]; CFH (HPRD) [PMID 15174051]; CHKB (HPRD) [PMID 15174051]; CIT (BioGRID) [PMID 31586073]; CLCA2 (HPRD) [PMID 15174051]; CNOT1 (HPRD) [PMID 15174051]; CRB1 (HPRD) [PMID 15174051]; CROT (HPRD) [PMID 15174051]; CST3 (HPRD) [PMID 15174051]; CTCF (IntAct/BioGRID) [PMID 24981860]; CTSL (HPRD) [PMID 15174051]; DCD (HPRD) [PMID 15174051]; DERL1 (HPRD) [PMID 15174051]; DGKG (HPRD) [PMID 15174051]; DICER1 (HPRD) [PMID 15174051]; DMD (HPRD) [PMID 15174051]; DPF2 (BioGRID) [PMID 28533407]; F2 (HPRD) [PMID 15174051]; F7 (HPRD) [PMID 15174051]; FGA (HPRD) [PMID 15174051]; FN1 (HPRD) [PMID 15174051]; FOLR1 (BioGRID) [PMID 34185411]; FOXO1 (BioGRID) [PMID 36964488].
PRSS3 interacts with GABBR1 (HPRD) [PMID 15174051]; GARIN5B (HPRD) [PMID 15174051]; GCN1 (HPRD) [PMID 15174051]; GFAP (HPRD) [PMID 15174051]; GJC2 (HPRD) [PMID 15174051]; GRAP2 (HPRD) [PMID 15174051]; GSN (HPRD) [PMID 15174051]; HDGF (BioGRID) [PMID 21907836]; HNRNPA1 (BioGRID) [PMID 25324306]; HP (HPRD) [PMID 15174051]; HPX (HPRD) [PMID 15174051]; IGDCC4 (HPRD) [PMID 15174051]; IGHA1 (IntAct) [PMID 15174051]; IGHG1 (HPRD) [PMID 15174051]; IGKC (HPRD) [PMID 15174051]; ITGA2 (HPRD) [PMID 15174051]; ITGB5 (HPRD) [PMID 15174051]; ITIH1 (HPRD) [PMID 15174051]; JARID2 (HPRD) [PMID 15174051]; JUN (IntAct) [PMID 25609649]; KCNMA1 (HPRD) [PMID 15174051]; KIF23 (BioGRID) [PMID 31586073]; KLK3 (HPRD) [PMID 15174051]; KPLCE (BioGRID) [PMID 24981860]; KRT1 (HPRD) [PMID 15174051].
PRSS3 interacts with KRT10 (HPRD) [PMID 15174051]; KRT13 (HPRD) [PMID 15174051]; KRT14 (HPRD) [PMID 15174051]; KRT16 (HPRD) [PMID 15174051]; KRT5 (HPRD) [PMID 15174051]; KRT6A (HPRD) [PMID 15174051]; KRT6B (HPRD) [PMID 15174051]; KRT9 (HPRD) [PMID 15174051]; LAT (HPRD) [PMID 15174051]; LDB3 (HPRD) [PMID 15174051]; LINC00839 (BioGRID) [PMID 30631154]; MAPT (IntAct) [PMID 35063084]; MCM2 (BioGRID) [PMID 25963833]; METTL14 (IntAct/BioGRID) [PMID 29507755]; METTL3 (IntAct/BioGRID) [PMID 29507755]; MIA2 (HPRD) [PMID 15174051]; MYC (BioGRID) [PMID 35013218]; MYCN (BioGRID) [PMID 35013218]; MYL4 (HPRD) [PMID 15174051]; NCOA3 (HPRD) [PMID 15174051]; NEK2 (BioGRID) [PMID 29863498]; NELFA (BioGRID) [PMID 24981860]; NELFB (IntAct/BioGRID) [PMID 24981860]; NELFCD (IntAct/BioGRID) [PMID 24981860]; NELFE (IntAct/BioGRID) [PMID 24981860].
PRSS3 interacts with NFKB1 (IntAct) [PMID 25609649]; NLRC4 (HPRD) [PMID 15174051]; NPHS1 (HPRD) [PMID 15174051]; OBSL1 (HPRD) [PMID 15174051]; OR2T6 (HPRD) [PMID 15174051]; OR3A2 (HPRD) [PMID 15174051]; OR8D2 (HPRD) [PMID 15174051]; PALB2 (HPRD) [PMID 15174051]; PCDH1 (HPRD) [PMID 15174051]; PCED1B (HPRD) [PMID 15174051]; PDE4B (HPRD) [PMID 15174051]; PDZRN4 (HPRD) [PMID 15174051]; PEG3 (HPRD) [PMID 15174051]; PF4V1 (HPRD) [PMID 15174051]; PKNOX1 (IntAct) [PMID 35914814]; PLA2G4F (HPRD) [PMID 15174051]; PLAG1 (HPRD) [PMID 15174051]; POU6F2 (HPRD) [PMID 15174051]; PPBP (HPRD) [PMID 15174051]; PRDM16 (IntAct/BioGRID) [PMID 24981860]; PRG4 (HPRD) [PMID 15174051]; PRSS2 (BioGRID) [PMID 33961781]; PSAP (IntAct) [PMID 24872419]; QTRT2 (HPRD) [PMID 15174051]; RAD18 (IntAct/BioGRID) [PMID 24981860].
PRSS3 interacts with RANBP2 (HPRD) [PMID 15174051]; RANBP3 (HPRD) [PMID 15174051]; RC3H1 (BioGRID) [PMID 26170170]; RESF1 (HPRD) [PMID 15174051]; RIN3 (BioGRID) [PMID 32552912]; RLF (HPRD) [PMID 15174051]; RPS6KB2 (BioGRID) [PMID 25324306]; RYR2 (HPRD) [PMID 15174051]; S100A14 (BioGRID) [PMID 24981860]; SACS (HPRD) [PMID 15174051]; SAT1 (IntAct/BioGRID) [PMID 24981860]; SATB1 (IntAct/BioGRID) [PMID 24981860]; SATB2 (IntAct/BioGRID) [PMID 24981860]; SCAF1 (HPRD) [PMID 15174051]; SCML2 (IntAct/BioGRID) [PMID 24981860]; SCN5A (HPRD) [PMID 15174051]; SEC61B (HPRD) [PMID 15174051]; SEMA6C (HPRD) [PMID 15174051]; SERPINA1 (BIND/HPRD) [PMID 11057674, 12860985]; SERPINB12 (BioGRID) [PMID 24981860]; SERPING1 (HPRD) [PMID 15174051]; SETX (HPRD) [PMID 15174051]; SGO2 (HPRD) [PMID 15174051]; SH3BP5 (HPRD) [PMID 15174051]; SHC1 (IntAct/BioGRID) [PMID 24189400].
PRSS3 interacts with SKP2 (BioGRID) [PMID 34237211]; SLA2 (HPRD) [PMID 15174051]; SLC1A5 (HPRD) [PMID 15174051]; SLC25A13 (HPRD) [PMID 15174051]; SLC9A8 (HPRD) [PMID 15174051]; SORBS3 (HPRD) [PMID 15174051]; SPAST (HPRD) [PMID 15174051]; SPATA31A7 (HPRD) [PMID 15174051]; SPRTN (BioGRID) [PMID 33567341]; SRSF1 (BioGRID) [PMID 24981860]; ST13 (HPRD) [PMID 15174051]; TANK (IntAct/BioGRID) [PMID 30561431]; TDRD5 (IntAct/BioGRID) [PMID 24981860]; TFPI (BIND/BioGRID/HPRD) [PMID 7498454]; THRAP3 (HPRD) [PMID 15174051]; TIAM1 (HPRD) [PMID 15174051]; TLN2 (HPRD) [PMID 15174051]; TMEM115 (HPRD) [PMID 15174051]; TRAPPC11 (HPRD) [PMID 15174051]; TSC22D1 (HPRD) [PMID 15174051]; TTN (HPRD) [PMID 15174051]; TTPAL (HPRD) [PMID 15174051]; TTR (HPRD) [PMID 15174051]; TUBA1B (BioGRID) [PMID 24981860]; UBB (BioGRID) [PMID 24981860].
PRSS3 interacts with UBE2A (BioGRID) [PMID 24981860]; UBQLN2 (BioGRID) [PMID 30442662]; USP11 (BioGRID) [PMID 33567341]; WTAP (IntAct/BioGRID) [PMID 29507755]; ZC3H18 (BioGRID) [PMID 29298432]; ZFP36L2 (BioGRID) [PMID 29449217]; ZNF232 (HPRD) [PMID 15174051]; ZNF292 (HPRD) [PMID 15174051].